Organism: Homo sapiens
Source: DisGeNET, all sources
Class: Neoplastic Process

Score 0.3 or more (12):
AKT1, ALAD, CST3, CSTB, CTSL, HES1, NF2, PGR, PTEN, SMO, MLLT10, BAP1

Score below 0.1, mostly text-mined (37):
- TP53 (tumor protein p53)
- CD274 (CD274 molecule)
- CDKN2A (cyclin dependent kinase inhibitor 2A)
- MMP9 (matrix metallopeptidase 9)
- AHR (aryl hydrocarbon receptor)
- CLU (clusterin)
- CTLA4 (cytotoxic T-lymphocyte associated protein 4)
- CTNNB1 (catenin beta 1)
- CTSB (cathepsin B)
- DAB2 (DAB adaptor protein 2)
- ERBB2 (erb-b2 receptor tyrosine kinase 2)
- HOXA6 (homeobox A6)
- HOXA9 (homeobox A9)
- TNC (tenascin C)
- MN1 (MN1 proto-oncogene, transcriptional regulator)
- NAB2 (NGFI-A binding protein 2)
- PCNA (proliferating cell nuclear antigen)
- PLG (plasminogen)
- PRKCI (protein kinase C iota)
- STAT6 (signal transducer and activator of transcription 6)
- ZEB1 (zinc finger E-box binding homeobox 1)
- TERT (telomerase reverse transcriptase)
- VIM (vimentin)
- PRDM2 (PR/SET domain 2)
- TFPI2 (tissue factor pathway inhibitor 2)
- KLF4 (KLF transcription factor 4)
- RALBP1 (ralA binding protein 1)
- MMRN1 (multimerin 1)
- SGSM3 (small G protein signaling modulator 3)
- NDRG2 (NDRG family member 2)
- HMGN5 (high mobility group nucleosome binding domain 5)
- SF3B2 (splicing factor 3b subunit 2)
- MIR224 (microRNA 224)
- MIR4652 (microRNA 4652)
- LINC00702 (long independently transcribed non-coding RNA 702)
- LOC110806263
- H3P10 (H3 histone pseudogene 10)

Disease: Malignant Meningioma
UMLS: C0259785
